# Hereditary sick sinus syndrome

Organism: Homo sapiens
Source: Orphanet rare diseases and associated genes

A rare cardiac rhythm disease, usually of the elderly, characterized by electrocardiographic findings of sinus bradycardia, atrial fibrillation, atrial tachycardia sinus arrest, or sino-atrial block, and that manifest with symptoms like syncope, dizziness, palpitations, fatigue, or even heart failure. It results from malfunction of the cardiac conduction system, probably secondary to degenerative fibrosis of nodal tissue in the elderly or secondary to cardiac disorders in younger patients.

Associated genes (4):
- SCN5A (sodium voltage-gated channel alpha subunit 5): disease-causing germline mutation(s)
- MYH6 (myosin heavy chain 6): major susceptibility factor
- GNB2 (G protein subunit beta 2): disease-causing germline mutation(s), PMID:28219978
- HCN4 (hyperpolarization activated cyclic nucleotide gated potassium channel 4): disease-causing germline mutation(s)

Identifier: ORPHA:166282
Parent terms: is a Genetic cardiac rhythm disease
